Organism: Homo sapiens
Source: Harmonizome dataset GeneRIF Biological Term Annotations
Set type: biological term
Association: gene-biological term associations from literature-supported statements describing functions of genes
Measurement: association by literature curation

Genes (109):
- ABCC5 (ATP binding cassette subfamily C member 5)
- ACP5 (acid phosphatase 5, tartrate resistant)
- ADIPOQ (adiponectin, C1Q and collagen domain containing)
- ANGPTL4 (angiopoietin like 4)
- AQP2 (aquaporin 2)
- AQP4 (aquaporin 4)
- AQP5 (aquaporin 5)
- BAX (BCL2 associated X, apoptosis regulator)
- BCL2 (BCL2 apoptosis regulator)
- BGLAP (bone gamma-carboxyglutamate protein)
- BMP2 (bone morphogenetic protein 2)
- BSG (basigin (Ok blood group))
- BTK (Bruton tyrosine kinase)
- CA1 (carbonic anhydrase 1)
- CALCR (calcitonin receptor)
- CARTPT (CART prepropeptide)
- CASP3 (caspase 3)
- CASP8 (caspase 8)
- CBL (Cbl proto-oncogene)
- CCL2 (C-C motif chemokine ligand 2)
- CCL3 (C-C motif chemokine ligand 3)
- CD14 (CD14 molecule)
- CD200 (CD200 molecule)
- CD200R1 (CD200 receptor 1)
- CFTR (CF transmembrane conductance regulator)
- CHI3L1 (chitinase 3 like 1)
- CHIT1 (chitinase 1)
- CLCN7 (Cl-/H+ antiporter 7)
- COL1A1 (collagen type I alpha 1 chain)
- CSF1 (colony stimulating factor 1)
- CSTB (cystatin B)
- CTSK (cathepsin K)
- CTSL (cathepsin L)
- CTTN (cortactin)
- CX3CR1 (C-X3-C motif chemokine receptor 1)
- DCSTAMP (dendrocyte expressed seven transmembrane protein)
- DKK1 (dickkopf Wnt signaling pathway inhibitor 1)
- DNM1 (dynamin 1)
- DYNLT1 (dynein light chain Tctex-type 1)
- EFNB2 (ephrin B2)
- EPAS1 (endothelial PAS domain protein 1)
- EPHB4 (EPH receptor B4)
- ESR1 (estrogen receptor 1)
- ETV5 (ETS variant transcription factor 5)
- F2RL1 (F2R like trypsin receptor 1)
- FGF2 (fibroblast growth factor 2)
- FGFR3 (fibroblast growth factor receptor 3)
- GNB1 (G protein subunit beta 1)
- GNGT1 (G protein subunit gamma transducin 1)
- GSK3B (glycogen synthase kinase 3 beta)
- HES1 (hes family bHLH transcription factor 1)
- HIF1A (hypoxia inducible factor 1 subunit alpha)
- IGF1 (insulin like growth factor 1)
- IGFBP2 (insulin like growth factor binding protein 2)
- IL11 (interleukin 11)
- IL13 (interleukin 13)
- IL1A (interleukin 1 alpha)
- IL1B (interleukin 1 beta)
- IL1RN (interleukin 1 receptor antagonist)
- IL33 (interleukin 33)
- IL4 (interleukin 4)
- IL6 (interleukin 6)
- IL6R (interleukin 6 receptor)
- IRS2 (insulin receptor substrate 2)
- ITGAV (integrin subunit alpha V)
- ITGB3 (integrin subunit beta 3)
- KLK3 (kallikrein related peptidase 3)
- LEP (leptin)
- LMNA (lamin A/C)
- LRP5 (LDL receptor related protein 5)
- MAPK14 (mitogen-activated protein kinase 14)
- MC4R (melanocortin 4 receptor)
- MIR126 (microRNA 126)
- MMP1 (matrix metallopeptidase 1)
- MMP13 (matrix metallopeptidase 13)
- MMP2 (matrix metallopeptidase 2)
- MMP3 (matrix metallopeptidase 3)
- MMP9 (matrix metallopeptidase 9)
- NFATC1 (nuclear factor of activated T cells 1)
- NFATC2 (nuclear factor of activated T cells 2)
- NOG (noggin)
- NSD2 (nuclear receptor binding SET domain protein 2)
- P2RY1 (purinergic receptor P2Y1)
- PIBF1 (progesterone immunomodulatory binding factor 1)
- PLAT (plasminogen activator, tissue type)
- PRXL2A (peroxiredoxin like 2A)
- PTGS2 (prostaglandin-endoperoxide synthase 2)
- PTH (parathyroid hormone)
- PTK2B (protein tyrosine kinase 2 beta)
- RUNX2 (RUNX family transcription factor 2)
- S100A8 (S100 calcium binding protein A8)
- S100A9 (S100 calcium binding protein A9)
- SIRT1 (sirtuin 1)
- SOST (sclerostin)
- SPP1 (secreted phosphoprotein 1)
- SRC (SRC proto-oncogene, non-receptor tyrosine kinase)
- STAT6 (signal transducer and activator of transcription 6)
- TGFB1 (transforming growth factor beta 1)
- TNF (tumor necrosis factor)
- TNFAIP3 (TNF alpha induced protein 3)
- TNFAIP6 (TNF alpha induced protein 6)
- TNFRSF11A (TNF receptor superfamily member 11a)
- TNFRSF11B (TNF receptor superfamily member 11b)
- TNFSF10 (TNF superfamily member 10)
- TNFSF11 (TNF superfamily member 11)
- TNFSF14 (TNF superfamily member 14)
- TRPV5 (transient receptor potential cation channel subfamily V member 5)
- VDR (vitamin D receptor)
- VEGFA (vascular endothelial growth factor A)

Gene list: resorption
